ZBTB5 (zinc finger and BTB domain containing 5)
Homo sapiens, ChEA3 tissue library, pancreas

Content: genes co-expressed with the factor in samples of this tissue

Co-expressed genes (300):
LRFN1, AKT2, CBL, SLC4A7, ESX1, HS3ST6, FAM43B, EPB41L2, KCNQ5, PITX3, RP11-126O22.8, RP11-126O22.10, POM121L2, CRIM1, DDX43, HMX3, IPO7, H3P4, ALKAL1, MED29, PERP, HOXC10, EID2, RBM24, DLX2,
MYPN, RP11-561N12.5, PRAME, SUPT5H, NUP98, POLR1E, TRIM6, POFUT1, RP1-302G2.5, FKBP1A, HMX2, ARHGAP19, RP11-126O22.11, PRR35, MICB, KIF25, FBXO17, RP11-145E5.5, FXR1, CACNG7, DLL3, BARX1, TEX15, HLTF, FOXO1B,
MTFR1, RGS20, SPMAP2, RUMY2, KPNB1, CD70, RPSAP65, NIPA1, ZNF878, PHF13, PHKA1, SAMD4B, RP11-126O22.9, CSNK2A1, MGARP, PAF1, ZNHIT6, TIMM50, KLHL5, CHD5, RP11-126O22.2, CCP110, GNA12, TBX1, BASP1,
CRYAA, SLC35F2, RP11-126O22.1, ARHGAP29, MREG, FBXO10, BFAR, CYP4F22, CSPG5, LLNLR-304A6.2, CEND1, KHSRPP1, UBASH3B, CENPI, CA8, ASXL1, OTUD6B, HTR1B, PGAM1, CCNP, OSGIN2, FSCN1, GBX2, TM9SF4, NEMP1,
CD109, PRKDC, CTPS1, NID1, MFGE8, RUMY4, CIMAP1D, RP11-126O22.3, KLHL4, DENND5A, DDIAS, MELK, OR1F2P, HPS3, SFXN1, CDC7, HS2ST1, NUDCD1, ANLN, EIF4G2, ZIC2, RP11-126O22.7, PMS2, RP11-126O22.6, TMEM123,
PLEKHG2, TNNT1, GRHPR, GALNT7, B4GALNT1, ACTR2, ETV5, AMMECR1L, NETO2, GFY, FAF2, NUP153, PDGFB, CEP20, C1QTNF12, HAPLN3, NCAPD3, CEP85, DLX4, IL13RA1, ECT2, RP11-126O22.4, OOEP, RP11-496I2.8, TRIO,
VAX1, RRN3, SLC29A1, CTDSPL2, FAM220A, TPX2, CCT6A, GUCA1B, SBK3, CRIPTOP7, SPRED2, AC013461.1, QKI, FOXK2, NKX2-8, ERCC6L, NSUN2, COL11A1, RP11-45M22.4, RP11-126O22.5, NF2, OR1F1, DLAT, FBL, MTRR,
INTS8, UPK1A, PRRT4, EIF4G1, CTD-2561J22.3, EML4, HOXC13, BUB1B, PPAT, JPT2, SLC10A4, RACGAP1, WWC2, PTGER4, UBA2, EIF5A2, NACC2, RNF169, ARSI, NKRF, ZIC5, MAP3K10, RP11-23J9.7, GNG13, PADI2,
MERTK, EIF3EP1, WDCP, LA16C-349E11.1, KRR1, RP11-146E13.5, OSTM1, AFAP1, ERVV-2, NMBR, FBXW11, NEU3, AKAP12, PRPS1, GDE1, NXT2, USP39, CBX1, ADAM17, POLR2A, NAA15, SPAG5, CBX3, ASS1P12, AC010970.2,
COL5A2, RNF216, C5orf22, RP11-381E24.4, C1QL4, DCAF17, TMEM278, CKAP5, PPP1R14A, LARP4, KIF23, BIRC2, TMEM26, XPO1, ARHGAP11A, ERLIN1, RASSF8, TOPBP1, CSH2, HSP90AB1, LRRC8C, CABYR, IFNL2, USP28, MOSPD1,
ALS2, HOXC12, NOLC1, DDX21, RUMY1, ATL2, CDC25A, WBP1L, RBFA, WDR75, DKKL1, GARS1, RAD54B, GRHL3, VBP1, CHORDC1, STAC, CCNYL1, PLS3, NRIP3, BUB1, ZBTB24, PCOLCE2, DLX3, LRPPRC,
XX-FW81066F1.2, CARS1, ELOVL2, ATP8B3, CCT2, UBFD1, PRMT3, IMMT, GCNT2, RNF182, CCZ1, PABIR2, ADNP2, YWHAQ, ZNF449, GJA3, CARD18, KREMEN2, IFNL3, RPS6P8, ZNF569, DEPDC1, MYBL1, VTA1, AC091180.1
